gtpase activating protein binding
Homo sapiens, Harmonizome dataset GO Molecular Function Annotations

Interacting selectively and non-covalently with a GTPase activating protein. (Gene Ontology, GO_0032794)

Link: http://amigo.geneontology.org/amigo/term/GO:0032794
Set type: molecular function
Association: gene-molecular function associations from curated gene annotations
Measurement: association by literature curation

Genes (12):
- GNAI3 (G protein subunit alpha i3)
- PIN1 (peptidylprolyl cis/trans isomerase, NIMA-interacting 1)
- CDH1 (cadherin 1)
- GNAO1 (G protein subunit alpha o1)
- PLCD1 (phospholipase C delta 1)
- GAPVD1 (GTPase activating protein and VPS9 domains 1)
- FMNL1 (formin like 1)
- FMNL3 (formin like 3)
- RGS14 (regulator of G protein signaling 14)
- TSC1 (TSC complex subunit 1)
- PLXNB1 (plexin B1)
- TUBB (tubulin beta class I)
